microRNA set: bicellular tight junction assembly (GO:0070830)
Species: Rattus norvegicus
Database: miEAA, GO Annotations indirect mature

microRNAs (9):
- rno-miR-124-3p
- rno-miR-133a-5p
- rno-miR-15b-5p
- rno-miR-16-5p
- rno-miR-195-5p
- rno-miR-200a-3p
- rno-miR-214-3p
- rno-miR-29b-3p
- rno-miR-378a-3p
